# MAP kinase kinase kinase activity

Organism: Rattus norvegicus
Source: Gene Ontology annotations
Aspect: molecular function
Evidence codes: EXP inferred from experiment; IBA biological aspect of ancestor; IDA direct assay; IEA electronic annotation; IMP mutant phenotype; ISO sequence orthology; ISS sequence or structural similarity; TAS traceable author statement

Catalysis of the phosphorylation and activation of a MAP kinase kinase; each MAP kinase kinase can be phosphorylated by any of several MAP kinase kinase kinases.

Genes annotated directly (18):
- Map3k11 (mitogen-activated protein kinase kinase kinase 11): enables, IDA PMID:11438570; IEA; ISO
- Map3k6 (mitogen-activated protein kinase kinase kinase 6): enables, IEA; IBA; ISO
- Braf (B-Raf proto-oncogene, serine/threonine kinase): enables, IDA PMID:10648842; IMP PMID:16508002; IEA
- Map3k4 (mitogen activated protein kinase kinase kinase 4): enables, IEA; ISO
- Map3k20 (mitogen-activated protein kinase kinase kinase 20): enables, IEA; ISS; IBA; ISO
- Pak1 (p21 (RAC1) activated kinase 1): enables, TAS PMID:9779826
- Map3k8 (mitogen-activated protein kinase kinase kinase 8): enables, EXP PMID:8631303; IDA PMID:8631303; IEA; ISO
- Taok2 (TAO kinase 2): enables, IDA PMID:10497253
- Mos (MOS proto-oncogene, serine/threonine kinase): enables, ISS
- Map3k13 (mitogen-activated protein kinase kinase kinase 13): enables, IEA; ISO
- Map3k5 (mitogen-activated protein kinase kinase kinase 5): enables, IDA PMID:20550965; IEA; IBA; ISO
- Lrrk2 (leucine-rich repeat kinase 2): enables, IEA; ISO
- Araf (A-Raf proto-oncogene, serine/threonine kinase): enables, IDA PMID:10648842; TAS PMID:9779826; IBA; IEA
- Map3k7 (mitogen activated protein kinase kinase kinase 7): enables, IDA PMID:16183734; IDA PMID:20659889; IEA; ISS; 2 more
- Map3k2 (mitogen activated protein kinase kinase kinase 2): enables, IDA PMID:10648842; IEA
- Map3k15 (mitogen-activated protein kinase kinase kinase 15): enables, IEA; IBA; ISO
- Map3k1 (mitogen-activated protein kinase kinase kinase 1): enables, IDA PMID:7624324; IDA PMID:9110999; IEA
- Raf1 (Raf-1 proto-oncogene, serine/threonine kinase): enables, IDA PMID:10648842; IDA PMID:16272159; IMP PMID:16508002; IDA PMID:8603510; 4 more

Genes annotated directly: enables, IEA (6):
- Map3k21 (mitogen-activated protein kinase kinase kinase 21)
- Map3k12 (mitogen activated protein kinase kinase kinase 12)
- Map3k10 (mitogen activated protein kinase kinase kinase 10)
- Map3k14 (mitogen-activated protein kinase kinase kinase 14)
- Map3k9 (mitogen-activated protein kinase kinase kinase 9)
- Map3k3 (mitogen activated protein kinase kinase kinase 3)

Further genes annotated to more specific terms (2):
- Ripk1 (receptor interacting serine/threonine kinase 1)
- Ripk2 (receptor-interacting serine-threonine kinase 2)

Identifier: GO:0004709
Synonyms: MAPK/ERK kinase kinase activity; MEKK activity
Parent terms: is a protein serine/threonine kinase activity
Child terms with annotated genes: JUN kinase kinase kinase activity (10)
